Organism: Mus musculus
Source: Mouse Genome Informatics, Mammalian Phenotype annotations of single-gene genotypes

Genes whose perturbation gives this phenotype (5):
- Nt5e (5' nucleotidase, ecto): Nt5e<tm1Lft>/Nt5e<tm1Lft> PMID:28592560
- Enpp1 (ectonucleotide pyrophosphatase/phosphodiesterase 1): Enpp1<asj>/Enpp1<asj> PMID:28592560
- Dsg3 (desmoglein 3): Dsg3<sqk>/Dsg3<sqk> PMID:25542773
- Dsc1 (desmocollin 1): Dsc1<tm1Dga>/Dsc1<tm1Dga> PMID:11714727
- Abcc6 (ATP-binding cassette, sub-family C member 6): Abcc6<tm1Jfk>/Abcc6<tm1Jfk> PMID:28592560

Phenotype: abnormal snout skin morphology
any anomaly in a zone of skin that is part of the snout
Identifier: MP:0030533
Parent terms: is a abnormal snout morphology; is a abnormal facial skin morphology
